# gga-miR-449a

Organism: Gallus gallus
Source: miRDB v6.0
Method: targets predicted by MirTarget, scored from 50 to 100; a score above 80 is most likely real

Predicted targets, score 80 to 90 (99):
SLC46A1 ANP32A TRAF6 COL12A1 ABAT GORASP2 SSPN ARID4A BMP3 TPD52 TCF7 E2F3 SCML2 MLLT3 BTG2 CPLX2 AFDN LRSAM1 PDK4 FGD6 H3C34 RANGAP1 RELN C1orf198 SYT13
MXRA5 CHD1 AOX2 EFCAB7 JMJD1C GPR155 OXSR1 ZHX3 TRAF7 ITGA8 RAB21 AP3M1 GCG ANTXR2 ACBD3 LHX2 GAS1 PYGB JADE2 HNF1A BRPF3 CERT1 IGF2BP3 RIPOR1 TBL1XR1
WDR35 LOC418423 PRDM11 LRRC75A TOB2 EDEM3 ARVCF CLOCK UBAP1 ATP6V1E1 SNTG1 GMFB PNRC2 PIPOX PPP1R14D HSBP1 MTMR2 TGM2 PSMG4 SLC4A7 CDYL KRT80 WDR33 CELF3 ARHGAP6
KLHL26 FBXO41 EPS15 DCX UNC5D GALNT7 THAP5 SMTNL2 CHGB PPFIA1 BNC2 TMEM164 SH3BGRL GPR22 RNF34 ZNF644 AFF4 DHRS3 TPPP RANBP10 LFNG UHRF2 XRN1 RAI2

Predicted targets, score 90 to 100 (54):
SCAMP4, HPS3, CNEP1R1, NPR3, CDK6, PRRG3, CASP2, ELK4, PTPN3, ARHGAP36, USP24, MPP2, TAPBPL, NAV3, FAM76A, ABR, MYRIP, PKP4, GABRA3, TRPC5, NOTCH2, TMSB15B, FGFRL1, EML5, WASF1,
MGAT4A, LYPD6, TM9SF3, SOGA1, AKAP6, KIAA1217, RTN4RL1, STRN3, ERC1, DLL1, TMPRSS3, LGR4, AMER1, EIF4G1, SCMH1, AP1S2, ATP2B4, UBP1, PDGFRA, ACAT2, APCDD1L, LOC427973, PTER, ACOT6, LEF1,
E2F5, SORCS3, LRP1B, FOXN2

Transcript models since retired from RefSeq, score 80 or more (84):
XM_015276137, XM_015278535, XM_015299096, XM_015291426, XM_015293608, XM_015299624, XM_015286800, XM_015276136, XM_015293213, XM_004944797, XM_015290681, XM_015293609, XM_015299618, XM_414501, XM_015278775, XM_415932, XM_015282830, XM_015290667, XM_015290670, XM_015290673, XM_015281996, XM_015291525, XM_015296211, XM_015281790, XM_015290295,
XM_015293116, XM_015278844, XM_015290680, XM_015290677, XM_015286793, XM_015293332, XM_015281719, XM_015299623, XM_015290668, XM_015299621, XM_015286786, XM_004944798, XM_004935074, XM_015278728, XM_015280725, XM_004935478, XM_004940780, XM_015282432, XM_015291093, XM_015278895, XM_015284736, XM_015289639, XM_015278538, XM_015286879, XM_015278073,
XM_004936503, XM_015289871, XM_419584, XM_015282028, XM_015293610, XM_015288813, XM_015277715, XM_015277054, XM_015284737, XM_015290672, XM_015276135, XM_015290669, XM_015290671, XM_015286758, XM_004937931, XM_015294000, XM_015291427, XM_421281, XM_015277444, XM_015282030, XM_015281895, XM_015282033, XM_015278293, XM_015289410, XM_015289870,
XM_015290684, XM_015278687, XM_015292274, XM_015275285, XM_015290678, XM_015290666, XM_015291124, XM_015299625, XM_015290674
